lysophospholipid:sodium symporter activity
Bos taurus, Gene Ontology annotations

Enables the directed movement of lysophospholipids from one side of a membrane to the other. A lysophospholipid is a phospholipid that lacks one of its fatty acyl chains; it is an intermediate formed during digestion of dietary and biliary phospholipids.

Identifier: GO:0051978
Parent terms: is a solute:sodium symporter activity; is a organophosphate ester transmembrane transporter activity; is a lipid transmembrane transporter activity; is a carbohydrate derivative transmembrane transporter activity
Aspect: molecular function
Evidence codes: IEA electronic annotation

Genes annotated directly (2):
- MFSD2A (MFSD2 lysolipid transporter A, lysophospholipid): enables, IEA
- SPNS1 (SPNS lysolipid transporter 1, lysophospholipid): enables, IEA
